Organism: Caenorhabditis elegans
Source: WormEnrichr library Coexpression Predicted GO Molecular Function 2018
Set type: genes predicted for the term from their co-expression with genes already linked to it

Genes (197):
abt-1, abt-5, acdh-8, acl-13, anp-1, ant-1.3, ant-1.4, aqp-3, B0207.7, B0218.5, B0524.2, ben-1, best-10, best-11, best-12, best-25, best-26, best-6, C03C10.2, C05C12.1, C06A8.6, C08F8.6, C09B9.85, C09D4.3, C10G11.8,
C14A4.13, C14C10.1, C18H7.4, C25A8.5, C26E6.1, C27A7.5, C27D6.11, C27D8.1, C28A5.6, C33F10.12, C34B2.3, C35E7.10, C49C8.1, C50F4.10, C50H2.7, C52E4.7, C55B7.10, C55C3.4, C55C3.8, C56A3.8, C56G2.5, catp-4, cbs-2, cdc-25.4, clp-3,
clp-6, cpb-1, cpb-2, cysl-4, D2024.1, D2045.5, dhhc-12, eel-1, elo-7, elo-8, F10G7.10, F21F3.2, F22B3.8, F23C8.7, F23C8.8, F25F2.1, F26A1.3, F26A1.4, F26E4.5, F32B4.2, F33D11.7, F35C11.3, F36H12.9, F37A4.5, F38E1.3,
F41G3.5, F53A2.11, F53C3.1, F57B9.8, F59A3.8, F59A6.4, fer-1, fog-3, frk-1, fut-5, glna-3, gskl-2, H05L14.1, hasp-2, hecw-1, his-70, htas-1, K06H7.8, K07A3.3, K09B11.5, K09E4.1, K11C4.1, kin-14, kin-21, kin-24,
kin-26, kin-35, kin-5, klp-17, kmo-2, M05D6.1, M7.7, marc-1, marc-2, mctp-1, mib-1, mps-3, nape-2, nkb-2, nte-2, obr-2, paf-1, pck-3, R05H5.4, R06F6.8, R10D12.10, R11E3.1, R13H9.6, rnh-1.1, scrm-5,
scrm-6, scrm-7, scrm-8, spe-10, spe-21, spe-4, spe-41, spe-44, spe-55, spe-6, spe-8, ssp-19, sulp-6, T05A7.6, T05C12.1, T05F1.8, T06C10.3, T09B4.7, T11F8.4, T15B12.2, T19D12.5, T21G5.1, T25B9.4, T25B9.5, tag-191,
tag-314, tag-344, tat-3, ttbk-2.1, ttbk-2.2, ttbk-8.1, ttbk-8.2, twk-37, ubc-24, uggt-2, W01B6.5, W02B12.12, W03A5.1, W03G9.5, W06F12.3, wht-4, wht-5, wht-6, wht-8, Y106G6D.4, Y106G6E.1, Y116A8C.24, Y38H8A.4, Y39G8C.2, Y43C5B.2,
Y44A6D.5, Y47G6A.13, Y52D5A.2, Y65B4A.9, Y69E1A.3, Y69F12A.1, Y71F9AL.2, Y71G12B.27, Y73B6A.1, Y92H12A.2, ZC581.2, ZC581.7, ZK177.2, ZK354.2, ZK354.6, ZK507.1, ZK507.3, ZK596.2, ZK622.1, ZK666.8, ZK945.8, ZK970.8

Gene list: protein kinase activity (GO:0004672)
